# Isolated megalencephaly

Organism: Homo sapiens
Source: Orphanet rare diseases and associated genes

A rare central nervous system malformation characterized by an abnormally large brain, accompanied by abnormal head circumference measurements evident at birth or developing over the first years of life. The condition can be unilateral or bilateral and affects males more often than females. There is no typical pattern of symptoms, but mental retardation, seizures, and other neurologic abnormalities have been reported.

Associated genes (1):
- TBC1D7 (TBC1 domain family member 7): disease-causing germline mutation(s) (loss of function), PMID:23687350

Identifier: ORPHA:2477
Parent terms: is a Non-syndromic cerebral malformation; is a Genetic cerebral malformation
